Organism: Xenopus tropicalis
Source: Alliance of Genome Resources disease annotations
Evidence codes: IEA electronic annotation

Associated genes (1):
- loxhd1 (lipoxygenase homology PLAT domains 1): implicated via orthology, IEA based on LOXHD1 (Hsa)

Disease: autosomal recessive nonsyndromic deafness 77
An autosomal recessive nonsyndromic deafness that is characterized by postlingual onset with moderate to profound, progressive hearing loss and has material basis in mutation in the LOXHD1 gene on chromosome 18q21.
Identifier: DOID:0110525
Synonyms: autosomal recessive deafness 77; autosomal recessive deafness type 77; AUTOSOMAL RECESSIVE NONSYNDROMIC HEARING LOSS 77; DFNB77
Parent terms: is a autosomal recessive nonsyndromic deafness
